# regulation of intestinal D-glucose absorption

Organism: Rattus norvegicus
Source: Gene Ontology annotations
Aspect: biological process
Evidence codes: IEA electronic annotation; ISO sequence orthology; ISS sequence or structural similarity

Any process that modulates the frequency, rate or extent of intestinal D-glucose absorption.

Genes annotated directly (2):
- Cldn2 (claudin 2): involved in, ISO
- Cldn15 (claudin 15): involved in, ISS; IEA; ISO

Identifier: GO:1903985
Parent terms: is a regulation of intestinal absorption
Regulates: regulates intestinal D-glucose absorption
